erythrocyte development
Xenopus tropicalis, Gene Ontology annotations

The process whose specific outcome is the progression of an erythrocyte over time, from its formation to the mature structure.

Identifier: GO:0048821
Synonyms: RBC development; red blood cell development
Parent terms: is a myeloid cell development; part of erythrocyte differentiation
Child terms with annotated genes: erythrocyte maturation (1); enucleate erythrocyte development (1); nucleate erythrocyte development (1)
Aspect: biological process
Evidence codes: IBA biological aspect of ancestor; IEA electronic annotation

Genes annotated directly (1):
- cul4a (cullin 4A): acts upstream of or within, IEA

Genes annotated directly: involved in, IBA (14):
hba-l3, hba-l4, hba1, hba2, hba3, hba4, hbe1, hbe1.2, hbg1, hbg2, hbz, LOC100216007, LOC101735171, XB5745823

Further genes annotated to more specific terms (2):
- nemp1 (nuclear envelope integral membrane protein 1)
- smim1 (small integral membrane protein 1 (Vel blood group))
